CROHN'S DISEASE
Homo sapiens, Enrichr library Jensen DISEASES Experimental 2025

Set type: genes associated with a disease
Resource: http://diseases.jensenlab.org/

Genes (761):
NFATC1, ATP6V1G3, ZFP36L1, AIF1, LILRB2, PRR7, RBM17, C8orf89, TTC33, CEP76, SACK1E, HLA-DRB5, TRAPPC10, FKBP2, RNF146, RORC, KEAP1, IRGM, PDE4A, IZUMO1, IL1R1, ELK3, C1orf53, CATIP, CYP2W1,
CCL7, HLA-DPA1, C11orf68, IL20, NRBP1, THBS3, LMAN2, MUS81, ESRRA, ANKRD55, IKZF3, YDJC, FLAD1, UBE3D, CSNK2B, CD5, ENTR1, SHARPIN, CD27, CDH22, TNF, LILRB5, OSM, TEC, FNDC1,
IL23R, RAB3IL1, DCLRE1B, SHC1, P2RY2, MTMR3, TBC1D10A, PLA2G2E, FNBP1L, ZNF420, PFN3, SKAP2, CYC1, TNFSF18, CDC37, ANKRD33B, TAGAP, GON4L, SURF2, PLEKHG6, PRM1, PSMD3, PRG2, AQP12B, SFMBT1,
ICAM5, BANK1, HLA-DQA1, NDUFA3, DUSP5, ATG16L1, SSRP1, MRPL9, NPIPB7, ING5, OBP2B, DNMT3A, RXFP4, KCNH4, SP140L, CDKAL1, MUC1, TOR3A, ABL2, CARD9, HLA-DPB1, HLA-DRB1, NDST2, ITPR3, SCAMP3,
JAZF1, LY6G5B, POLR3H, IL5, RTEL1, LRRC3C, SBSPON, FADS1, LTA, LTB, SLC22A23, MAPKAPK2, VWA8, RASGRP1, UBAC2, PSMG2, ACSL6, IL2RA, MACROD2, PTPN22, ZNF365, SBNO2, MCCD1, CNTN1, NCF4,
VEGFB, GPANK1, IL10RB, DENND1B, CHSY1, STAT1, RBX1, IL18R1, MOG, MMP9, DUSP28, PLEC, RUSC1, ERAP2, INPP5E, IKZF1, KCND3, PRELID1, ICOSLG, JAK2, C1GALT1C1L, ERRFI1, CSF2RB, P2RX3, PVALB,
RAPGEF6, SMIM3, STMN3, UCN2, NDFIP1, DRAP1, CENPP, SLC25A28, ADCY3, CD244, APOM, TSBP1, DCST2, MICB, THADA, ATG5, SPRED2, RIMBP3C, TMEM151B, SMNDC1, C6orf47, TMEM109, STAT3, TEF, THEM5,
DOP1A, SCNN1A, PRM3, TNFSF11, SLC11A1, NAB1, ADAM30, FOSL2, RPL3, TUBD1, NCKIPSD, WDR97, SLC39A8, NTN5, THEM4, OTUD3, TRMT112, ADO, SPRY4, TMEM17, AMIGO3, KIF1A, UBE2D1, CNOT3, CCDC18,
HLA-DOB, RIIAD1, PTRHD1, MNX1, PLCL1, STAT5B, ARHGAP45, ARFRP1, PPIF, CCDC116, BAD, GPAA1, ZNF513, TCERG1L, RIPK2, C17orf67, HIPK1, BAG6, IL12RB2, LYRM7, TNFRSF1A, PHF5A, SSBP4, HLA-F, GTF2IRD2,
TMEM132A, GSDMB, PLCB3, FOS, TRIB1, PYGO2, FADS2, AAGAB, HLA-G, LPP, SNX20, OVOL1, PTPN2, DGKD, PRXL2A, UBLCP1, KRTCAP2, PRM2, HORMAD2, TRAFD1, NEMP2, RPL18, AKAP11, IL18RAP, HIF3A,
REL, CRB1, GPR65, RPS9, ELL, B3GNT2, NCOA5, NUPR1, RAD50, LST1, CAPN11, PXDC1, PMPCA, PXYLP1, TYK2, ATP6V1G2, SYNGR1, PDCD1, PER3, CDC42SE2, FUT1, DBP, GTF2I, SLC35D1, LRRK2,
CISD1, CKS1B, PRRC2A, PNMT, PPM1G, MYRF, RAP1A, SETBP1, AARS2, BACH2, MED22, ENOX1, DRC5, AIRE, MAGI1, TFPT, LINGO4, SULT1A1, HLA-DOA, IRF8, IQCH, GLS, AP5B1, HGH1, CTSW,
RNF123, REX1BD, OAZ3, IL1R2, LENG1, LRRK1, RASIP1, CCL2, IP6K1, RPS6KA2, NOTCH2, NKX2-3, RNPEPL1, ADAP1, RGS14, GPR35, OSGIN2, FNDC4, IFNGR2, SH2D4B, GIPC2, INPP5K, GPR137, SLCO6A1, TRAF3IP2,
CCDC85B, SLC26A6, VAMP1, ZCCHC24, SLC15A3, KIF21B, CAMTA1, EPHB4, SP140, INKA2, HECTD4, EXOSC4, YWHAE, IFT172, RCL1, DGKH, HCRT, RMI2, RTP5, MTPAP, IP6K2, LTBR, DAGLA, GRB7, ADAM15,
ACO2, CAVIN1, TRIM46, CCL11, PTPRC, MST1, C7orf33, D2HGDH, ALDH1A3, SOCS1, PEX13, RUNX3, UFSP1, MRPL4, TMEM174, HTATSF1, PRG3, SLC22A4, CYLD, ICAM1, IRF4, PSMG4, CDH13, CENPO, NEU4,
DCTN4, CD40LG, PLEKHH2, HLA-DQA2, RTN4RL2, SNN, INPP5D, CCL1, IL33R, ICAM4, GMEB2, TMEM259, SPATC1, ARHGEF6, ATP9B, CTSK, UBA52, PWP2, LTA4H, SDF2L1, TMEM50B, SPACA4, DNMT3L, DUSP22, GAL3ST2,
EFEMP2, RICTOR, HSP90AB1, TBC1D1, CEBPA, CSDC2, PMVK, SLAIN2, GTF2IRD1, DDX20, IRF1, FRMPD2, ENSA, SLC29A1, SNX17, UBE2L3, ATP2A2, OPLAH, LIF, CTSS, NOTCH1, TSGA10IP, GSDMA, TSEN34, HLA-DQB2,
NKD1, DOK7, GPX4, IPPK, APEH, F12, GOLPH3L, DAP, LNPEP, PFKFB4, ZBTB46, TNP2, PLB1, MAGI3, ZFP57, IL19, MBOAT7, STAT5A, APOBR, THEMIS, ELF1, NCF1, FBXL18, CAMSAP2, ACHE,
COX19, RNFT1, NOM1, TMEM89, DOCK8, HCN3, LACC1, ANKMY1, GPR25, UST, CD6, MRPL51, MLN, CCL13, RNASET2, VCL, MYMX, BABAM2, NAA25, DNAJC28, CCDC88B, TAB2, PRDX5, FCGR3A, PNKD,
CAPN10, CA11, FGF21, LIME1, CNN2, BICD2, KXD1, DNLZ, DNAJC27, SPATS1, CCDC8, PARP10, TOB2, PITPNA, NUDT22, MAF1, CCL8, IFT27, NSD1, ARHGEF2, DYRK3, SART1, BOLL, SLC34A1, RGS12,
ITLN1, IP6K3, SAG, MIEN1, IL2, RPL7A, PSMG1, MYO1C, PDGFB, TMC4, BCAT2, CCDC122, RAB5C, PLAU, GPSM1, PTPRK, BTNL2, SURF1, WDR88, CSF2, NFKBIE, ZPBP, FEN1, CASTOR1, SLC2A4RG,
CPEB4, UQCRC1, SMAD3, NFKBIL1, IFNAR1, GPBAR1, ATP6V0A1, PPP5C, GRK6, ICAM3, ZNF345, SYT11, TNFSF15, DR1, CRLF1, CREM, PAM, AQP12A, RSPO3, PNMA8C, TNFRSF9, C5orf47, STK11, PAPOLG, NCR3,
IL3, TIMM10, STAT4, TCAP, PARK7, PRDM1, SEC16A, SPHK2, DCST1, VGLL1, FADS3, FIBP, TRIP6, TRIM25, REG4, ELMO1, TMED10, BRWD1, NCAPD2, PHTF1, OSMR, DDX39B, SLC60A2, MPV17, SLC43A3,
ZGLP1, C1orf141, GPR183, IL10, SUN1, RAB24, ADAD1, REV3L, BSN, PSMA6, ZNF512, RNF186, KSR1, KHDC4, CAMK2G, GART, SLC9A4, TAB1, CFL1, SRRT, ZPBP2, ZBTB38, IL21, SLC2A13, ABCA7,
TSPAN14, CLK2, POLR1C, CERKL, IFT81, ZMIZ1, SULT1A2, CUL1, TNFSF8, FCHSD2, LILRB3, EGR2, GPR18, FAM20B, CUL2, DBN1, SLC7A10, PLA2G4A, NFKBIA, RIT1, ASIC2, LY9, HINT1, ASH1L, ACTN1,
EZH2, ERBB2, BRS3, TDRKH, VMP1, STARD3, CCR6, CCDC187, HLA-C, HLA-DMA, HGFAC, TMCO4, FOSL1, KCNN3, DNAJC4, LENEP, SURF6, EDN3, GBGT1, ZGPAT, BCL2L15, IL12B, SNX32, SLC22A5, FDX2,
RAVER1, RSBN1, CD40, CRK, HSPA6, MAP3K8, IL15RA, LRRC32, SLC29A4, YPEL1, CCNY, MAMSTR, HORMAD1, TEX48, GET4, ARPC2, PKLR, POLR2E, GMPPB, TXNDC11, LRP3, RFT1, TMEM191C, CATSPERZ, ZNF568,
NOD2, ZNF831, FKBP8, GCKR, TAPBPL, GHDC, FCGR2A, LMBR1, SP110, ISYNA1, FUT2, HLA-B, GALC, TMEM258, EIF2B4, EMSY, C2CD4D, SLC12A9, IL27, ZAN, KCNK4, NOG, PPP1R14B, ZNF829, BRD2,
PUS10, RSPH3, PFKFB3, LRPAP1, ZNF300, ZBTB7B, EIF3CL, LEMD2, WBP4, TERF1, ITLN2, NBN, COL7A1, TNFRSF6B, KRTCAP3, FDPS, IPMK, UTS2, INSL6, INAVA, SGF29, SNAPC4, PRPF31, EP300, SLC43A1,
TMEM59L, RPS6KB1, GRIN3B, PRKCD, SLC12A5, RAD51B, GNPDA1, PGAP3, GRINA, ITGA4, CELSR3, CLEC16A, ERAP1, GOT1, LITAF, SLC35B2, HLA-DRA, LILRA6, GTF3C2, PBXIP1, MXD3, VAMP3, AAMP, UQCC2, ORMDL3,
AP4B1, PPIL2, HLA-DMB, TNRC18, TMBIM1, MTX1, SLC10A4, RPS6KA4, CLN3, DGKE, CACNA1S
